Organism: Homo sapiens
Source: miEAA, NPInter mature

microRNAs (15):
- hsa-miR-143-3p
- hsa-miR-185-3p
- hsa-miR-21-3p
- hsa-miR-320b
- hsa-miR-320c
- hsa-miR-320d
- hsa-miR-4306
- hsa-miR-4429
- hsa-miR-4458
- hsa-miR-4500
- hsa-miR-4644
- hsa-miR-4770
- hsa-miR-488-3p
- hsa-miR-590-3p
- hsa-miR-6088

microRNA set: NONHSAG040291
